microRNA set: GO0003727 single stranded rna binding
Species: Homo sapiens
Database: miEAA, miRWalk GO mature

microRNAs (56):
hsa-let-7a-5p, hsa-let-7b-5p, hsa-let-7c-5p, hsa-let-7f-5p, hsa-miR-1-3p, hsa-miR-101-3p, hsa-miR-10a-5p, hsa-miR-10b-5p, hsa-miR-1229-3p, hsa-miR-125b-5p, hsa-miR-1260b, hsa-miR-1296-5p, hsa-miR-130b-3p, hsa-miR-155-5p, hsa-miR-15b-5p, hsa-miR-16-5p, hsa-miR-181b-5p, hsa-miR-182-5p, hsa-miR-186-5p, hsa-miR-18a-3p, hsa-miR-194-5p, hsa-miR-196a-5p, hsa-miR-197-3p, hsa-miR-19b-3p, hsa-miR-20a-3p,
hsa-miR-21-5p, hsa-miR-22-5p, hsa-miR-23b-3p, hsa-miR-25-3p, hsa-miR-26b-5p, hsa-miR-27b-3p, hsa-miR-296-3p, hsa-miR-29a-3p, hsa-miR-29b-3p, hsa-miR-30a-5p, hsa-miR-324-3p, hsa-miR-324-5p, hsa-miR-328-3p, hsa-miR-331-3p, hsa-miR-335-5p, hsa-miR-339-5p, hsa-miR-33a-5p, hsa-miR-346, hsa-miR-375-3p, hsa-miR-421, hsa-miR-424-5p, hsa-miR-484, hsa-miR-505-3p, hsa-miR-615-3p, hsa-miR-766-3p,
hsa-miR-874-3p, hsa-miR-877-3p, hsa-miR-92a-3p, hsa-miR-92b-3p, hsa-miR-96-5p, hsa-miR-98-5p
